Organism: Mus musculus
Source: miEAA, GO Annotations indirect mature

microRNAs (35):
- mmu-let-7b-5p
- mmu-miR-10a-5p
- mmu-miR-10b-5p
- mmu-miR-1192
- mmu-miR-1195
- mmu-miR-1199-5p
- mmu-miR-133a-3p
- mmu-miR-1946a
- mmu-miR-1955-5p
- mmu-miR-19b-3p
- mmu-miR-1a-3p
- mmu-miR-210-3p
- mmu-miR-21a-5p
- mmu-miR-26a-5p
- mmu-miR-298-5p
- mmu-miR-3065-5p
- mmu-miR-3082-5p
- mmu-miR-3089-5p
- mmu-miR-30e-5p
- mmu-miR-329-3p
- mmu-miR-339-5p
- mmu-miR-362-3p
- mmu-miR-378a-3p
- mmu-miR-425-5p
- mmu-miR-466q
- mmu-miR-495-3p
- mmu-miR-546
- mmu-miR-665-3p
- mmu-miR-668-3p
- mmu-miR-706
- mmu-miR-709
- mmu-miR-713
- mmu-miR-759
- mmu-miR-804
- mmu-miR-876-5p

microRNA set: response to superoxide (GO:0000303)
